# EDA

Organism: Homo sapiens
Source: Harmonizome dataset Guide to Pharmacology Protein Ligands of Receptors
Set type: ligand (protein)
Association: receptor-ligand (protein) associations by expert curation
Measurement: association by literature curation

ectodysplasin A. The protein encoded by this gene is a type II membrane protein that can be cleaved by furin to produce a secreted form. The encoded protein, which belongs to the tumor necrosis factor family, acts as a homotrimer and may be involved in cell-cell signaling during the development of ectodermal organs. Defects in this gene are a cause of ectodermal dysplasia, anhidrotic, which is also known as X-linked hypohidrotic ectodermal dysplasia. Several transcript variants encoding many different isoforms have been found for this gene. [provided by RefSeq, Jul 2008] (NCBI Entrez Gene Database, 1896)

Genes (2):
EDA2R, EDAR

Link: http://www.guidetopharmacology.org/GRAC/LigandDisplayForward?ligandId=1896
